Organism: Homo sapiens
Source: Harmonizome dataset GeneSigDB Published Gene Signatures
Set type: PubMedID
Association: gene-PubMedID associations by PubMedID of publication reporting gene signature
Measurement: association by data aggregation

Genes (37):
AKR7A3 APC APOC4 ATM BRCA2 BUB1B CAPN13 CFTR CHEK2 CLCA2 DKK3 DPYD EGF EPHA7 EPS8L3 ERCC3 HUS1B IGFBP1 LPL MCM3AP MMP10 MMP9 MSH5 MTR MYO18B
NUDT6 OGG1 OVGP1 POLB PPIG RB1CC1 ROS1 SEC14L4 TNXB TOP1MT ZNF233 ZNF24

Set: 16574953-Table1
Study: PMID:16574953
Link: http://genesigdb.org/genesigdb/signaturedetail.jsp?signatureId=16574953-Table1
